# intracellular pH elevation (GO:0051454)

Organism: Drosophila melanogaster
Source: FlyEnrichr library GO Biological Process GeneRIF Predicted zscore
Set type: genes predicted for the term from their co-expression with genes already linked to it

Genes (59):
- 5-HT2B (5-hydroxytryptamine (serotonin) receptor 2B)
- Ace (Acetylcholine esterase)
- Actbeta (Activin-beta)
- alphaSnap (alpha Soluble NSF attachment protein)
- anchor (anchor)
- Aplip1 (APPL-interacting protein 1)
- Appl (beta amyloid protein precursor-like)
- bdl (borderless)
- bun (bunched)
- CASK (CASK)
- Cds (CDP-diacylglycerol synthase)
- comt (comatose)
- Cow (Carrier of Wingless)
- CRMP (Collapsin Response Mediator Protein)
- dally (division abnormally delayed)
- Dap160 (Dynamin associated protein 160)
- Fbxl4 (F box and leucine-rich-repeat gene 4)
- futsch (futsch)
- fwe (flower)
- Galphao (G protein alpha subunit o)
- Galphaq (G protein alpha subunit q)
- Ggamma1 (G protein gamma subunit 1)
- gzl (godzilla E3 ubiquitin protein ligase)
- Hcs (Holocarboxylase synthetase)
- Itpr (Inositol 1,4,5,-trisphosphate receptor)
- Kap3 (Kinesin associated protein 3)
- Klp64D (Kinesin-like protein at 64D)
- Lar (Leukocyte-antigen-related-like)
- Lpin (Lipin)
- Nep3 (Neprilysin 3)
- ninaB (neither inactivation nor afterpotential B)
- norpA (no receptor potential A)
- Nrx-1 (Neurexin 1)
- nSyb (neuronal Synaptobrevin)
- nwk (nervous wreck)
- Oamb (Octopamine receptor in mushroom bodies)
- par-1 (par-1)
- Pdfr (Pigment-dispersing factor receptor)
- Pkn (Protein kinase N)
- Plc21C (Phospholipase C at 21C)
- Rab3 (Rab3)
- Rop (Ras opposite)
- rut (rutabaga)
- SCAR (SCAR)
- Schip1 (Schwannomin interacting protein 1)
- Shal (Shaker cognate l)
- Sik2 (Salt-inducible kinase 2)
- slgA (sluggish A)
- stmA (stambha A)
- Syn (Synapsin)
- Synj (Synaptojanin)
- Syt4 (Synaptotagmin 4)
- Tusp (tusp)
- unc-104 (uncoordinated-104)
- unc-13 (unc-13)
- Vha100-1 (Vacuolar H[+] ATPase 100kD subunit 1)
- wit (wishful thinking)
- wkd (whacked)
- wnd (wallenda)
